# Tbx21 (T-box 21)

Organism: Mus musculus
Source: RegNetwork

Targets (18):
- Alx4 (aristaless-like homeobox 4)
- Bcl6 (B cell leukemia/lymphoma 6)
- Cd4 (CD4 antigen)
- Cxcr3 (C-X-C motif chemokine receptor 3)
- Dlx1 (distal-less homeobox 1)
- Gata3 (GATA binding protein 3)
- Gsc (goosecoid homeobox)
- Ifng (interferon gamma)
- Il23r (interleukin 23 receptor)
- Il27ra (interleukin 27 receptor, alpha)
- Pax9 (paired box 9)
- Runx1 (runt related transcription factor 1)
- Runx3 (runt related transcription factor 3)
- Smarca4 (SWI/SNF related, matrix associated, actin dependent regulator of chromatin, subfamily a, member 4)
- Stat1 (signal transducer and activator of transcription 1)
- Tead4 (TEA domain family member 4)
- Tlx3 (T cell leukemia, homeobox 3)
- Txk (TXK tyrosine kinase)
